Organism: Mus musculus
Source: Gene Ontology annotations
Aspect: biological process
Evidence codes: ISO sequence orthology

Genes annotated directly (1):
- Cck (cholecystokinin): involved in, ISO

GO term: positive regulation of pancreatic amylase secretion by cholecystokinin signaling pathway
A cholecystokinin signaling pathway that results in positive regulation of pancreatic amylase secretion.
Identifier: GO:1902279
Synonyms: CCK-induced amylase release in pancreatic cell; CCK-mediated pancreatic amylase secretion; CCK-stimulated pancreatic amylase release; cholecystokinin-mediated pancreatic amylase secretion; up regulation of pancreatic amylase secretion by cholecystokinin signaling pathway; up-regulation of pancreatic amylase secretion by cholecystokinin signaling pathway
Parent terms: is a cholecystokinin signaling pathway; is a positive regulation of pancreatic amylase secretion
